SOX13 (SRY-box transcription factor 13)
Homo sapiens, ChEA3 tissue library, other lower GI

Content: genes co-expressed with the factor in samples of this tissue

Co-expressed genes (300):
SRRM2 KAT2A SNRNP70 INPPL1 TBC1D9B UBA1 WDR6 CLK2 NXF1 SLC35E2B SGSM2 MAST2 ZNF862 MATCAP1 CCNL2 TUBGCP6 SRRT PPP6R2 PABPN1 BRD2 ZNF76 TAF1C SUFU CS STK25
ILF3 GORASP1 GYS1 ATF6B U2AF2 NUMA1 EVL SIN3B DDX11 SUGP2 SEC14L1 LENG8 NISCH PAQR4 NFE2L1 ZNF512B PLCG1 STIM1 TBC1D16 RGL2 SF1 MLLT6 SAFB2 CDK5RAP3 CNDP2
ANAPC2 PLA2G6 TSC2 TMEM94 TTLL3 RP11-22B23.2 PPL AKAP8L DDX39B TNPO2 KB-1269D1.8 ZMIZ2 PGAP6 ZDHHC9 PHC1P1 GIGYF1 LRP4 SREBF2 ACIN1 CCDC57 CELSR1 MAPK8IP3 SUPT5H ECHDC2 TRAK1
STK36 CSNK1E NRBP2 NSUN5P1 SMPD4 SMARCD2 PLXNB2 RPL3 ZNF783 CALML6 ATG16L2 SYNGAP1 DNM2 CNOT12 LSS PABPC1L TSPAN17 MT-CO1 INTS3 SLC39A7 PIAS3 GOLGA2P7 PNPLA7 CHD3 HDAC6
CD81 TAOK2 MAVS POFUT2 GGA3 PLXNB1 VPS39 ATN1 BSDC1 HDAC10 TLE1 MBD6 CDK10 FHIP2B PPIL2 SEMA4C CICP3 TRIM74 COL7A1 ARHGAP33 KDM5C RUSF1 COPG1 RANBP10 HS6ST1
CIRBP OBSL1 UBTF MT-CO3 GMEB2 NELFCD MAN2C1 ATG4B ARFGAP1 FHIP1B INPP5E EIF4G1 HSF4 GANAB ACCS LZTR1 TMEM184B SCAP RASSF4 ANKRD52 PTOV1 ADAM33 CPSF7 AC096582.9 ZNF384
RER1 TBCD PFKL RP11-434D2.10 PHLDB1 CTDSP1 BAG6 STAT6 ATXN2L TSPYL2 SH3GLB2 MAU2 TMEM101 FAM156A PLA2G4F ALPL COG4 MNMIP1 TRPM4 EEF2 RHOT2 CCAR2 GRIPAP1 TAF15 CDK16
INO80E NCKIPSD STX16 ABCA2 UPF1 KCNC3 ACAP3 ENGASE HSD11B2 PIGG DENND4B HERPUD1 PRPF19 PTBP1 SREBF1 PRRC2A CENPT ATXN7L3 NIBAN2 SH2B1 SULF2 SSH3 SGSM3 TMEM214 DHX16
AC073465.1 SYVN1 CDK9 WFS1 USP36 RXRB TRIM26 GOLGA8B ARF1 TBC1D3L PLOD1 RP11-344N17.15 PREP KMT2B USP22 OR7E154P CHTF8 TRAF7 GTF3C1 POLDIP3 MTA1 RP11-242D8.3 PPM1G CTTN NUP210
ABCC5 TYK2 SSRP1 DUS1L DDOST USP19 RPL4 SEC16A AC005077.14 EMC10 TRIM28 HNRNPUL1 KATNIP MOGS DAZAP1 SMG5 WDR90 RP11-666O2.4 NUP188 RPN2 ARHGEF1 FAM193B CUL7 DDR1 STRN4
CALCOCO1 PPFIA4 ADCY6 NPIPA1 AARS2 RP11-1212A22.4 ZNF282 MOV10 FBRS SUN2 PAN2 H6PD EIF4H EXOC7 ADAM15 CSNK1D PKD1L2 CANT1 ZDHHC8 RPL23AP42 D2HGDH UBE2O PTPN18 SLC25A29 TMEM259
GABBR1 ARHGEF17 CLPTM1 SAFB SCRIB XRCC3 DPH7 POM121 SLC7A1 CLK3 AAMP RP1-130G2.1 SAMD1 SEC24C CHTF18 GOLGA8A THAP4 AC138969.4 QSOX2 MAGEC3 AKT1 PHB2 PITPNM2 SMARCC2 BAZ2A
